# positive regulation of inositol phosphate biosynthetic process

Organism: Homo sapiens
Source: Harmonizome dataset GO Biological Process Annotations
Set type: biological process
Association: gene-biological process associations from curated gene annotations
Measurement: association by literature curation

Any process that increases the rate, frequency or extent of inositol phosphate biosynthesis. Inositol phosphate biosynthetic processes are the chemical reactions and pathways resulting in the formation of an inositol phosphate, 1,2,3,4,5,6-cyclohexanehexol, with one or more phosphate groups attached. (Gene Ontology, GO_0060732)

Genes (9):
MAS1 LHCGR SNCA GPER1 ADCYAP1R1 HRH1 PTH1R P2RY1 POU1F1

Link: http://amigo.geneontology.org/amigo/term/GO:0060732
